Relations of Homo sapiens NOL4 in curated interaction databases, through Pathway Commons

NOL4 interacts with ABL1 (IntAct) [PMID 27229929]; ADNP (BioGRID) [PMID 33961781]; AKT1 (BioGRID) [PMID 27229929]; APPBP2 (BioGRID) [PMID 33961781]; BRIP1 (BioGRID) [PMID 33961781]; C1QTNF2 (IntAct/BioGRID) [PMID 32296183]; CHD4 (BioGRID) [PMID 33961781]; CHD8 (BioGRID) [PMID 33961781]; CHMP2A (IntAct/BioGRID/HPRD) [PMID 16730941]; CSNK1A1 (BioGRID) [PMID 33961781]; CTBP1 (IntAct/BioGRID) [PMID 24722188, 25416956, 26186194, 28514442, 33961781, 35016035]; CTBP2 (IntAct/BioGRID/HPRD) [PMID 16189514, 25416956]; CXXC1 (BioGRID) [PMID 33961781]; DDX11 (BioGRID) [PMID 33961781]; FAM9B (IntAct/BioGRID) [PMID 25416956]; H3-3A (BioGRID) [PMID 36089195]; H3-3B (BioGRID) [PMID 36089195]; H3C1 (BioGRID) [PMID 36089195]; H3C10 (BioGRID) [PMID 36089195]; H3C11 (BioGRID) [PMID 36089195]; H3C12 (BioGRID) [PMID 36089195]; H3C2 (BioGRID) [PMID 36089195]; H3C3 (BioGRID) [PMID 36089195]; H3C4 (BioGRID) [PMID 36089195]; H3C6 (BioGRID) [PMID 36089195].
NOL4 interacts with H3C7 (BioGRID) [PMID 36089195]; H3C8 (BioGRID) [PMID 36089195]; KDM1A (BioGRID) [PMID 34709266]; KLF12 (IntAct/BioGRID) [PMID 35140242]; KLF3 (IntAct/BioGRID) [PMID 35140242]; KLF8 (IntAct/BioGRID) [PMID 35140242]; LCORL (BioGRID) [PMID 33961781]; MAGEA11 (IntAct/BioGRID/HPRD) [PMID 16189514, 32296183]; MAPK6 (IntAct/BioGRID) [PMID 21900206]; MEOX2 (BioGRID) [PMID 32296183]; NCKAP5L (BioGRID) [PMID 33961781]; NOL4L (BioGRID) [PMID 33961781]; P4HB (IntAct/BioGRID) [PMID 32296183]; PHF21A (BioGRID) [PMID 34709266]; PIP (BioGRID) [PMID 33961781]; PRMT1 (IntAct/HPRD) [PMID 16169070]; RCOR1 (BioGRID) [PMID 34709266]; RCOR2 (BioGRID) [PMID 33961781]; RCOR3 (BioGRID) [PMID 33961781]; REXO5 (BioGRID) [PMID 33961781]; SETX (BioGRID) [PMID 33961781]; SKA3 (IntAct/BioGRID) [PMID 28514442, 32296183, 33961781]; SMARCA2 (BioGRID) [PMID 31753913]; SNAPC5 (IntAct/BioGRID/HPRD) [PMID 16189514, 25416956, 32296183]; STAT5A (BioGRID) [PMID 33961781].
NOL4 interacts with SYCE1L (BioGRID) [PMID 32296183]; TEX9 (IntAct/BioGRID) [PMID 26186194, 28514442, 32296183, 33961781]; THAP11 (BioGRID) [PMID 33961781]; USP30 (BioGRID) [PMID 33961781]; ZMYM2 (BioGRID) [PMID 33961781]; ZMYM3 (BioGRID) [PMID 33961781]; ZMYM6 (BioGRID) [PMID 33961781]; ZNF195 (BioGRID) [PMID 33961781]; ZNF24 (BioGRID) [PMID 33961781]; ZNF383 (IntAct/BioGRID) [PMID 32296183]; ZNF460 (BioGRID) [PMID 33961781]; ZNF516 (BioGRID) [PMID 33961781]; ZNF550 (BioGRID) [PMID 33961781]; ZNF644 (BioGRID) [PMID 33961781]; ZSWIM9 (BioGRID) [PMID 33961781].